Organism: Saccharomyces cerevisiae
Source: TFLink, small-scale evidence

Targets (7):
- GSH1 (glutamate--cysteine ligase): array technology/partial DNA sequence identification by hybridization,tag visualisation by enzyme assay [Yeastract]; PMID 10921921, 24170807, 19346491
- MET14 (adenylyl-sulfate kinase): northern blot [Yeastract]; PMID 9199298, 24170807
- MET16 (phosphoadenylyl-sulfate reductase (thioredoxin)): array technology/partial DNA sequence identification by hybridization,chromatin immunoprecipitation array,northern blot,reverse transcription pcr [Yeastract]; PMID 12399584, 15066780, 19346491, 15343339, 18308733, 24170807
- MET17 (bifunctional cysteine synthase/O-acetylhomoserine aminocarboxypropyltransferase MET17): array technology/partial DNA sequence identification by hybridization,chromatin immunoprecipitation assay,inferred by curator,northern blot,reverse transcription pcr [ORegAnno,Yeastract]; PMID 19346491, 26578589, 22438580, 19940020, 18308733, 24170807 and 1 more
- MET28 (Met28p): array technology/partial DNA sequence identification by hybridization,electrophoretic mobility shift assay,northern blot [Yeastract]; PMID 22438580, 9799240, 24170807, 19346491
- MET3 (sulfate adenylyltransferase): array technology/partial DNA sequence identification by hybridization,inferred by curator,northern blot,reverse transcription pcr [ORegAnno,Yeastract]; PMID 19346491, 26578589, 18308733, 24170807, 9199298
- PDC6 (indolepyruvate decarboxylase 6): array technology/partial DNA sequence identification by hybridization,electrophoretic mobility shift assay,quantitative reverse transcription pcr [Yeastract]; PMID 22696679, 20392822, 24170807, 19346491

Transcription factor: MET31 (Met31p)
